Organism: Mus musculus
Source: Enrichr library CellMarker 2024
Set type: marker genes of a cell type
Resource: http://bio-bigdata.hrbmu.edu.cn/CellMarker/

Genes (15):
- Cd81 (CD81 antigen)
- Pou3f1 (POU domain, class 3, transcription factor 1)
- Fabp7 (fatty acid binding protein 7, brain)
- Gfap (glial fibrillary acidic protein)
- Sox10 (SRY (sex determining region Y)-box 10)
- Thbs4 (thrombospondin 4)
- Olig2 (oligodendrocyte transcription factor 2)
- Slc1a3 (solute carrier family 1 (glial high affinity glutamate transporter), member 3)
- Notch1 (notch 1)
- Ascl1 (achaete-scute family bHLH transcription factor 1)
- Cd9 (CD9 antigen)
- Prom1 (prominin 1)
- Egfr (epidermal growth factor receptor)
- Pou5f1 (POU domain, class 5, transcription factor 1)
- Vim (vimentin)

Gene list: Stem Cell Brain Mouse
